t-UTP complex
Arabidopsis thaliana, Gene Ontology annotations

A protein complex that forms a subcomplex of the 90S preribosome and is required for the subsequent assembly of the rest of the preribosome. In S. cerevisiae, it is composed of Utp5p, Utp4p, Nan1p, Utp8p, Utp9p, Utp10 and Utp15p.

Identifier: GO:0034455
Synonyms: Nan1p-containing subcomplex of 90S preribosome
Parent terms: is a nuclear protein-containing complex; part of nucleolus
Aspect: cellular component
Evidence codes: IPI physical interaction

Genes annotated directly (1):
- AT5G11240 (transducin family protein / WD-40 repeat family protein): part of, IPI with SWA1 PMID:26555280
